Organism: Homo sapiens
Source: GTRD 20.06 (part 2 of 6)
Method: at least one ChIP-seq meta-cluster of the factor in the promoter, -1000 to +100 bp from the transcription start site

Bound genes, continued:
C18orf32, HCCS-DT, ENSG00000233509, GAS2L1, ENSG00000171570, ZFAND6, ARFGAP2, ENSG00000250762, DLST, ESRP2, DDIT4-AS1, RFFL, DNMT3A, KLLN, RNU1-8P, KCNK5, RTL5, RPL17-C18orf32, ENSG00000255507, FGF14-IT1, ZNF30, AIMP2, KIF3A, TMEM258, FBXO10,
ENSG00000177770, AMD1, PHLDB2, LGMN, ALDH3B2, PSMD14, SLC25A18, ZNF347, PALM3, HOXB4, FZD4-DT, MIR6745, ZBTB9, BDH2, KIF21B, TRIM56, PABPC4L, HNRNPA3, TAB1, OMA1, MBD3L1, DSTN, MT-TA, CLIP1, SLC7A5P1,
MIR3188, RNU6-601P, BOP1, THAP4, RAPGEF6, PPIAP68, ZSWIM8-AS1, ENSG00000271335, ENSG00000279444, ENSG00000259053, COMMD4, ENSG00000279075, HPS4, ATOSA, CDKN2A, CFAP36, HIC1, LPIN2, SLC41A3-AS1, DNAJC9-AS1, SREK1, ASIC1, RNASEH2C, PCBP4, H2BC4,
MSLNL, AP003419.3, DENRP4, CSTF3, FALEC, AC092920.1, CDC20, HTRA1, SNTA1, NGDN, PARVG, LBX1-AS1, BICRAL, SUGT1P1, SH3GL3, ESRRA, PIK3R5-DT, VPS51, DCAF8, HNRNPK, WDR89, SENP2, ENSG00000253172, RAD1, DDX3X,
CDIN1, ZNF594-DT, STK38, BMPR1A, CHURC1-FNTB, KCNIP2, S100A1, ERBB3, SPRED3, GULP1, ALG9, NACC1, PROX1, ABHD3, SQLE, FCER2, NARS1, LINC00652, ENSG00000269303, FUT9, ENSG00000272525, DRC5, MIR1224, RAVER1, LAMA5,
ENSG00000276771, ENSG00000272921, OXSR1, PGLS-DT, SLC71A1, TP53, ENSG00000215720, TRIM52, KCMF1, MT-ND2, ZBED8, TBX3, ENSG00000232104, MAFA, WHSC1L2P, MOB1B, COMMD6, ENSG00000279174, LCA5L, IFT20, PCYT1A, CLN8-AS1, ENSG00000225039, ENSG00000256514, SNORA13,
PODXL2, GPRC5A, TARDBP, DGAT1, H3C10, LZTR1, WNT7A, SKOR2, DUSP13B, MRPL44, ADGRE2, BIRC2, DCBLD2, TIAM1-AS1, MIF4GD-DT, ACTR1A, PFDN6, ENSG00000205464, DANT2, AC005342.1, DNM2, AC118553.1, SPSB4, LOC124900193, BAIAP3,
CBLN1, ENSG00000261071, YWHAH-AS1, ISM1, ENSG00000258256, RAE1, GARNL3, JAG1, CRMP1, NDST1, ENSG00000229140, DDX24, LIMS1, NSUN4, RPL39, ATXN7L1, KDM2B, ENSG00000277830, CENPW, AGPAT1, LOC100507336, ELF1, VPS41, ENSG00000254670, HROB,
ITM2B, PLOD2, TGFB1I1, ENSG00000268163, USP21, MTCL1, NFX1, MROH6, ENSG00000279455, TP53I3, LINC01270, UBR4, TLE1, MRPS28, HHIPL1, PNO1, ENSG00000273249, SLC36A1, LRRC8B, DCTN4, CD27-AS1, IQCN, GPER1, STRN, AMDHD2,
ENSG00000250339, LRRC28, ENSG00000223653, ETNK2, BEND4, FUT8, IQCH-AS1, FGGY, PRPF38A, ZNF175, ZBTB44-DT, JADE2, PPP4C, FOXO1, KIAA1217, CTDNEP1, COX20, ERO1A, SLC12A8, ZNF121, ENSG00000279781, CAPN1, PACSIN2, ZNF780B, BYSL,
BCL6, LIFR, LEMD2, ENSG00000225640, DDB1, PAQR8, AC112907.1, ENSG00000273433, SOCS2, INTS15, ENSG00000004866, DEXI, ENSG00000225398, FAM3A, NR3C2, BCL10, ATL2, PRPF19, FBXO32, ATOH8, SPDYC, AKIP1, NICN1, DDX46, ENSG00000260714,
MB, AQP3, CA2, PWWP3A, TRAM1, AHDC1, POFUT4, SNRK, MIR219A2HG, SLC4A2, MATCAP1, SERINC4, ARPC4-TTLL3, ENSG00000255606, DIS3L-AS1, ENSG00000277986, FGD5P1, UTP11, FYRD1, ENSG00000269139, NPEPPS, MIR548AW, CHST2, AC099684.3, PRMT2IP,
RUBCN, FBRS, KIAA2013P1, HMGA2, HOXD3, GNA12, RPL7L1, MISP, CERS6, AC005486.1, CCT4, GSN, GRID2, PRP4K, CRYZ, SMG5, EME1, TARS2, PLEKHG5, LOC124903852, SPMIP4, PCCA, WDR18, GPR83, NDUFAF5,
GRAMD1A, DBF4B, RNVU1-22, RABGEF1, NIPSNAP2, JAKMIP1, ENSG00000253669, UST, AL513327.1, GNG2, FAM133B, ASXL1, PHPT1, ZNF106, MTERF4, SPEG, AHSA1, RBM26-AS1, NDUFB10, PUM2, ARAF, SAMD15, LHFPL5, GNAI2, NBPF3,
CATSPERT, UCHL5, CIPC, LARP4B, SIRT4, GRINA, MELTF, RNF44, AC145207.7, ENSG00000258082, FAM13A, AAGAB, G6PD, VPS13A, CHST11, DIRAS1, ZNF587, KCNA4, AGO2, YIF1B, CACNG2, AC096536.2, NUDT10, AP000757.2, HINFP,
LOC389199, ENSG00000225506, PURA, DACH1, LITATS1, CEP72, SEPTIN8, AL645941.1, COMT, ZBTB8A, CSDE1, SPEN, KCNF1, USP2-AS1, NFYA, ZMPSTE24, MAN1B1, IMP4, MATN3, EED, SNAPC5, B3GALT9, ATXN2L, HTR1A, LINC00857,
ENSG00000260170, DHPS, ATP8B1-AS1, LINC01068, PPP5C, PPP2R3B, LRRC8C-DT, PAAF1, H3C12, RXYLT1, SUMO1, PIGX, MIR6781, ZNF574, WLS, PSMC1, TMEM221, ZNF37A, AF111169.2, RPL27A, UBE2I, PBX2, F8, LRATD2, HTR7,
HOOK1, ENSG00000256171, KCTD6, ATP8B2, FAM86HP, WDR20, SLC3A2, CFDP1, GTF2H1, EEF2, ENSG00000227910, ADAMTS14, KLHL12, PMAIP1, MIIP, PGBD2, POLD2, MFAP3, TCEA2, PIH1D2, IGSF3, JPT2, GNG12-AS1, AC112220.2, DHODH,
LINC02210, RUNX3, UPK2, PUS10, SURF2, TXNL4B, HAUS8, TNFRSF12A, TRAPPC6A, CHCHD2P11, AC008667.3, MOAP1, STYK1, MAP4, NDST3, CBX3, PRMT5-DT, TMPRSS6, RB1, HDIP1, NEUROD2, ENSG00000260233, ANKRD36, VAV3, AC008764.6,
ANKRD52, ENSG00000231743, LOC105369728, ENSG00000246596, ENSG00000227492, CBL, SIX4, SSR1, DUSP7, MRPS18B, DHRS13, SUPT7L, DEPDC4, AC008608.2, ENSG00000270024, NHS, LINC01266, ZNF430, RN7SL832P, H2AC15, ZBTB38, IVD, CENPQ, NCOA3, C16orf86,
SNAPC1, SLC44A2, AL357314.1, ENSG00000164616, EN1, ENSG00000243993, SACK1G, CSTF3-DT, RP2, MARCHF10, TUBD1, Z97653.1, ENSG00000260778, ACTMAP, EDEM3, LPIN1, ENSG00000233492, RPP25L, GGCX, MIOS, BPTF, PLAA, VPS33A, CABLES1, DERA,
CPS1, LOC105376060, KLHL42, ENSG00000249898, EXO1, DPP9, PIWIL3, MORC3, GNAI3, STEAP1, HAUS1, HYI, RPP38-DT, SHLD3, ENSG00000235861, FBXO21, SLC16A5, TIMM10, GPANK1, THAP1, GSR, AL161729.2, PGM5P2, CASTOR3P, BCAP31,
RAB28, ENSG00000260281, MORC2, PSMD9, ENSG00000231441, PAFAH1B2, AC015849.2, AC097532.2, RAB3IL1, NFXL1, MARK4, PLXNA3, POLR1A, ENSG00000198106, TFPT, NUMBL, AC004771.4, PLD5, SIPA1L1-AS1, ITFG1, ENSG00000228288, FSTL3, NAA25, UTP25, CNPY2,
GCC2, LAGE3, R3HDM2, ENSG00000263212, TENT4B, RN7SL736P, LINC02733, AC011468.5, SAFB2, APPBP2, LUC7L, TMED5, ARRDC3-AS1, CENPT, SBK1, CDK5, LONRF3, ENSG00000279114, FOXA3, HNF4G, UQCC3, NABP1, WRNIP1, AVPR1B-DT, CDK13,
MEAF6, BLTP3B-DT, ANKRD31, RIPOR1, ENSG00000250938, ENSG00000261067, TMEM164, RAN, GRIN3B, ABRAXAS1, ENSG00000277142, TMEM184B, C1GALT1, INPP4B, MIR17HG, GDI2, ENSG00000145075, HELZ, LIMD2, DROSHA, NKTR, ENSG00000247735, PKD2L2, LOC112268270, ENSG00000233225,
ENSG00000159216, XPO5, SPACA6, ENSG00000272277, TTC19, FXYD6-AS1, NHERF2, LAMB3, ENSG00000226756, AC008403.3, CD72, TAOK3, LITAF, SNTB2, ENSG00000261832, RAB3A, BPGM, ST3GAL3, NRCAM, HEXA-AS1, WRAP73, ENSG00000260537, TDG, ZFPM2, GPRIN3,
ENSG00000241990, TRIP11, B4GALNT4, ATP6V0A2, EARS2, MAF1, CNNM2, XKR8, BAX, HERPUD2-AS1, DKK3, ENSG00000250622, C1R, ATXN7, BUD13, FOXJ2, PTPN11, MIR7845, ARL2BP, TNS2-AS1, TEX264, TDRD3, DTX1, JUN, ECT2,
SUSD6, FKBP15, NKX6-2, CSRP1-AS1, QSOX1, ENSG00000216657, STIM1-AS1, RFX5, CCDC137, LINC02971, SIK3, L3MBTL3, ENSG00000253320, CACNA1G-AS1, ZNF646, USP46, AP003174.1, TET3, NCAPH2, RCN2, ENSG00000280893, STX5-DT, CCDC87, CTNS, RNPC3,
PPM1K, DPY30, PGD, ENSG00000180385, BARX2, ING2-DT, ERC1, TRMT10C, TP73, SPACA9, SIX5, ENSG00000169084, EPB41L4B, MTOR, SNTG1, ARHGDIG, FH, DDX6, PRKAG1, FCHO1, CEBPG, HM13-AS1, RFWD3, ENSG00000238166, PIERCE1,
DENND5B-AS1, LOC124906209, ZNF83, ENSG00000258179, METTL14-DT, SNORD93, PAFAH1B3, PKN1, SNX27, USO1, HCN1, NPPB, PTF1A, RPL15, LEFTY1, GDAP1, ANGPTL6, CLDN11, EIF3B, PSMD6, ABAT, HLA-F, NUP43, PALM, ZNF487,
LOC105371430, FAM114A1, ARG2, SAMD13, MEMO1P4, AC013565.3, APP, FBLL1, AC011455.1, SMARCE1, FNBP1L, ZBTB42, CYRIB, COQ6, REPS1, NDUFAF7, ZNF280B, FAM219B, GRM4, ALG14, ODAD4, MVP, MRPL21, MCU, CERKL,
C8orf34, GOLGA4, ANKLE2, WWTR1-AS1, ENSG00000258728, SLC1A6, AC004895.1, SMIM14-DT, PLSCR3, LINC01191, SGTA, ZNF787, FLNA, NXN, PPP1R37, FRAT1, MRPL15, ENSG00000253633, AC008060.2, FASTKD4, ZFY, C5orf47, TBC1D10B, SNW1, B4GALT5,
ENSG00000105889, ENSG00000232903, GUCY1A1, LIPA, CCDC124, RPL11, ERO1B, LOC105370921, ENSG00000274430, PAX1, AL137026.1, ZNF554, FADS6, AK4, RPL14, DNAAF4, LYRM4, PLXNB1, AL023806.1, SUPT5H, ZRSR2, RNVU1-34, LMAN1L, MRPL38, KAT2B,
SHCBP1, VILL, RCL1, MBLAC2, NPB, AC134772.1, KAT6A, ZMAT3, STON2, CTSO, MMAB, CREB3L2, PPIG, ENSG00000255145, GAA, WDR48, GRPEL1, AFAP1L1, ITGA9-AS1, CACNA1G, ENSG00000249679, CROCCP3, ACOT11, AKNAD1, KCTD2,
LINC02901, CHST12, TRMT10B, RSPH14, RAMP2-AS1, ALCAM, GPC1, GEMIN5, MT-TG, MVB12A, RAB27B, RNF187, ENSG00000283590, ENSG00000214826, MON2, BBIP1, FAM3C, ZNF653, WNT5B, VPS37D, ATP1A1-AS1, FZD5, PREX1, AL109945.1, PDCD6,
PPOX, JOSD1, PURG, AC009163.7, AC110769.2, AC145285.6, ABHD6, BMP2K-DT, NNMT, AC010761.5, BRPF1, PDXK, PLEKHM2, FASN, SNIP1, ENSG00000253819, BTK, AL035425.2, ENSG00000230337, HEXB, CRADD, URGCP, ZSCAN16-AS1, ARAP1, PICALM,
CIMIP5, QRICH1, AGBL5-AS1, SCN9A, PROX1-AS1, GPATCH8, TRIM23, RPS24, AC026726.1, KDM4C, ENSG00000225760, RASSF4, RPLP1, TSR3, USP48, ENSG00000224311, ZNF565, MAPT, MECP2, SMAD9, KPNB1, NPPA, ARHGAP6, LYPD3, FARP2,
CKB, HGS, GLS2, CTDSP2, ZNF892, ENSG00000280187, KNOP1, CD9, LARS2, PAH, NUDT21, POLR3F, AC008875.1, BTRC, CHMP2A, STK16, CCDC14, CDK20, RSRC1, KNL1, MIR203A, LOC105370670, EIF3G, UBE2S, ENSG00000279886,
LGI2, TPP1, KLHDC8B, BRINP2, ENSG00000244649, BBS10, SEPTIN10, SLC25A45, GNB1L, BUD31, TJP2, FAM50A, ZC3H14, ALG3, CATSPER2P1, STRADB, CLPB, JAZF1, ENSG00000267986, FOXO4, MIPEP, CDH15, ENSG00000223419, CNOT8, TNKS2-DT,
MPC1, AC009812.1, ENSG00000231294, DRC9, CNTNAP5, CCNL1, CEP68, AL022313.2, WDR4, HSD11B1L, ETS1, ENSG00000236894, PEX19, AC110769.1, MED13L, POMC, N4BP2L2, TMCC2, HSPA1A, PTTG1IP, DNAJC25-GNG10, HNRNPF, COL24A1, SOCS6, TMEM109,
KLHL36, ACER2, TRIB2, DNAH12, DGKA, C14orf132, TNS2, MARCHF3, XKR4-AS1, MPV17L2, RAB9A, CTH, ZNF195, TRG-AS1, ATP8B4, GSTA4, NFE2L2, RICTOR, VAMP1, AC017100.1, GUCY1B1, SLC6A8, PCTP, SNORA24, ENSG00000273724,
CYP2E1, ENSG00000282527, SLC35F3, AC116025.2, ATP4A, NEURL4, ENSG00000196741, ENSG00000283619, BZW1, SSBP2, TRNT1, SKP2, ANKRD34A, ARID5B, NXPH4, ENSG00000283635, YIPF6, ENSG00000260742, SRRD, RASL10B, ENSG00000265257, NOP14, MICALL1, DCXR-DT, SNAP25,
ACTL6A, RAB14, NAA30, KIF26A, UPF3A, SLC13A5, MAP2K4, PPP1R11, FBXO3, PTGES3, RPUSD1, RBPMS, LINC01898, JMJD7, PPP6R1, WDR43, CRHR1, IPPK, SLC39A10, CCDC144NL, ENSG00000253688, KAT8, C1orf159, MTDH, ENSG00000267110,
NPL, MAN2B2, ENSG00000257135, MKLN1, PPP1R12A, ENSG00000277108, PER2, ACE, YIPF4, ZNF56P, AL136181.1, BMP1, DRAXIN, RGS5, ERF, SEPTIN1, NKX6-1, KDM5A, INO80E, C19orf25, AP001267.1, CASP6, ENSG00000273340, ZBTB7C, MMP24OS,
ENSG00000231304, PIM2, TMCO6, FOXN2, NSMCE1-DT, RPS3A, RGS16, TNFAIP2, SLIRP-OT1, ZNF775, AL161729.1, STRN3, PYM1, WSCD2, KLHDC9, LYRM1, SLC6A11, ENO1, DLGAP5, AC120498.6, RABIF, ENSG00000257126, ZNF790, NAPRT, TYW1B,
AC127522.1, ANK2, CALU, MT-TI, SNRPB, SLC35F1, ANGEL1, ENSG00000204060, PTPN18, SMOC1, ZSCAN18, ABCA3, RSPH1-DT, FAM20B, ENSG00000227706, RNF113A, CCDC69, AC078909.1, AL450990.1, CDH23, ENSG00000242337, MRPL49, OGFR, BICD2, TCAF1,
A2M-AS1, ELAPOR1, CCDC7, RPL34P18, NUMA1, NCAPH, DFFA, MORN5, ENSG00000282988, TIGD2, MBNL1-AS1, DNAJC6, FBXO22, PUS3, AP001893.3, NKD1, ENSG00000236168, PIGL, CFAP58, IFFO2, LINC01605, NCAM1, AZI2, RHOH, RPL23AP7,
LRRC40, SLBP, TUT7, TSPAN17, ZNF155, PRO1804, DCAF6, CHD6, ENSG00000259374, SGPP2, FAM114A2, ENSG00000247324, TTF1, KIAA1549, OLMALINC, DALRD3, ZNF551, MIR548AL, C10orf67-AS1, DIRC3, UAP1, PSMG1, DVL2, ZNF506, NFIB,
HEMGN, DPF1, CBR1, C5orf24, ELP2, ENSG00000264589, SLC38A3, ZNF789, CENPN, AREL1, MED14, SNX17, CORO2A, MTUS1, SNAP29, CDCA7, RNA5SP146, OFD1, DOK1, DGUOK-AS1, LINC02688, ITPR3, HELT, GALK1, FANK1,
ENSG00000279810, HK1, FKBP1B, NAA35, SEC23IP, AKAP10, TPMT, FRS3, PRDM16, RPRM, SEMA4B, PGM2, UBE2C, USP37, IGF2BP2, SNAI2, GGCT, RBMS2, TENT5C, TRDMT1, DUS3L, AC004528.2, ENSG00000267477, CYBC1, LSS,
TRCG1P, DENND3-AS1, WTIP, DNPEP-AS1, RAMP1, TXNIP, ZNF606-AS1, SOCS5, PIP5K1B, ENSG00000182347, MME, AC137590.2, XKR9, SENP5, SCAMP2, CASC3, ST8SIA2, RAB21, PRUNE2, SNU13, PSMD7, ARRDC1-AS1, LSM8, ZYG11B, MTF2,
MAPK11, MLF1, PCAT18, ENSG00000272980, ENSG00000259609, LOC124903670, SNORA84, SCAND3-AS1, PLEKHM3, GAS7, AC130343.2, ZSCAN2, RAD23A, BET1, IGLV11-55, SMAD1, MARVELD2, SLC41A2, NMRK2, KIAA1958, ENSG00000225413, CCDC177, NXPH3, LENG9, GLTP,
YPEL1, HADHB, RPL29, IFITM3, ENSG00000257582, GRAMD1B, NARF-AS2, AC007950.2, BAALC, ENSG00000232999, ZNF618, ENSG00000259242, RAB4B, RPL24, RAB33A, L2HGDH, AHCY, SLC1A5, FAM221A, MAP1LC3A, GLRB, RPS27L, SIRT3, ZNF205, ENSG00000274760,
TM9SF1, SRRT, PRPF6, AKAP19, ECHS1, AC242426.3, ZNF577, ARIH2, LDHC, KYAT1, HEATR3, RHBDF1, VEZF1, PNRC2, MINCR, ADAMTSL5, ACTR3, KCTD4, B4GALNT1, DNAJC27-AS1, TMEM176B, KCTD20, HDAC3, STK24, METTL6,
CRIM1-DT, ZBED3-AS1, MTSS1, MEX3A, EMID1, TBC1D19, PRICKLE1, DPH6, CCDC120, LOC101927608, RPL36AP32, KIF22, EWSR1, RTN4, ACAT2, PITX2, CEP350, TCTN2, LINC01885, POLR2B, ALDH9A1, ITGA7, RPS6KB2, EEFSEC, DIPK2A,
ENSG00000272410, EMILIN2, BBS1, ACAD10, KANSL1-AS1, LINC01359, COL18A1-AS2, PDPK1, SSTR3, ENSG00000280426, PLCL2, PPIF, AURKA, ENSG00000267001, PDGFC, FBXO34-AS1, SLC9A8, AVL9, SLC30A10, ARMC8, ZBTB22, CCHCR1, UNC80, EID1, INTS7,
ZNF45, TMEM123-DT, NAE1, ZNF202, DSCC1, TINF2, ENSG00000196826, AL138995.1, DNAJC9, CTCF, HYOU1, SPATA7, ANKRD23, DAD1, ENSG00000274605, MINDY2, LPCAT1, MIR3663, TMEM215, EXOSC2, POU2F1, RALBP1, CDK9, SNORD52, KANSL1,
PATL1-DT, RHCG, ENSG00000120341, ENSG00000255073, CCNL2, RNF24, AMPH, ELAPOR2, MIER2, TRIM9, ATXN7L2, AC100778.2, ACVR1B, ENSG00000064489, CD44, POMGNT2, SKA2, LOC124904642, GAB3, GRHL1, AL031587.2, TCEANC, DGKE, KLHL9, GJD3,
AL031665.2, ABCA2, FLT4, NCKAP1, PDE4B, VPS36, MAMLD1, NRXN1-DT, AL663074.1, NAAA, TAF4B, AC103724.3, ZC3H7B, CCDC39-AS1, THOC1, AC067930.1, THBS4, ENSG00000230955, TMEM51-AS1, UBE2W, ADCY1, ENSG00000282024, GALNTL6, LY6H, ANXA2R,
IFNLR1, ENSG00000186369, CIMIP2B, LINC02870, AC012676.3, POMT2, UNC119, TCF7L2, H2BC7, CEP78, GABRA5, PSMF1, ENSG00000156273, AC025580.3, SLC66A2, CLPX, PFKFB4, ZNF697, PHF23, LINC03100, FOXF2, SNPH, CTBP2, OLA1, AP000911.1,
DNAJC28, ICMT, DHRS11, PPM1D, AL157888.1, FIZ1, ENSG00000214559, RPL23AP15, GRM2, ZSWIM3, SREBF2, BNC1, ENSG00000236869, ENSG00000229947, ENSG00000268266, HSD17B12, CA13, PFKM, FHOD1, COASY, SLC12A7, SMAGP, MRO, MEPCE, RBX1,
KCP, LINC02323, RPH3AL, ABHD4, PINK1, TRUB2, RC3H1-DT, CHRD, ENSG00000282682, FBXL9P, ENSG00000197182, NOTO, ARCN1, TRIM35, ENSG00000281039, CREB1, TNS1, NAPA, PEF1, BCR, MYO9B, AC128709.1, TRIM32, NUP205, COL7A1,
MND1, CDC20-DT, USP45, ENSG00000238045, RGS2, CYP2D8P, GMPR2, ENSG00000262583, CHUK, TMEM168, TNFRSF19, SLC45A4, CCDC25, GET4, ZBTB6, SNRPG, ENSG00000258072, KLHL29, ENSG00000260000, HCP5, PPA2, ENSG00000180071, RPS6KC1, ABCC9, ENSG00000249572,
PTPN14, CARTPT, PSMG3-AS1, NF1, UNC50, C11orf98, TTF2, KCNJ5, IFI27L1, BRAP, CES2, MRGBP, IMPA2, MIRLET7I, ZFP91, FASTK, CFAP65, AC023830.2, DNAAF5, ZNF292, RRAS, ALDH5A1, CACNA1A, ENSG00000270691, ARHGAP33,
RASSF10, AC007656.2, RAB44, PAQR4, ENSG00000234685, UBQLN4, BTBD19, CSRP1, MED19, ARRDC2, UBR1, LBH, ENSG00000264920, PGLS, EPM2A-DT, NOP9, SUGT1, DYNC1I1, RCOR3, MAPK1IP1L, LINC02166, SALL4P1, AGL, JSRP1, LIN28B-AS1,
ENSG00000267760, HSPA14, ENSG00000225742, MIR153-1, URB2, B4GAT1, LIN7C, SYNM, CBX1, ENSG00000268784, ENSG00000233058, AL645608.8, SEC16A, BOC, POGLUT3, TRIM7, ENSG00000255104, FHL1, ENSG00000258677, SNRPN, AL137009.1, TTC7A, GOLM1, CHST15, ZMIZ2,
ZNF142, NHP2, ACBD4, NUP62, NARF, PCSK2, TMEM183A, TDRKH-AS1, FADS2, LCMT1-AS1, LRRC75A, ARHGEF17, CLIC1, EIF4ENIF1, ZNF473, MGAT1, ICA1, DGAT2-DT, NT5DC3, KCTD7, PDGFA-DT, ZNF383, ADCK5, LEF1-AS1, ENSG00000178636,
MMACHC, CNBD2, SHBG, GRB14, LMTK1, C3, TMF1, MEAK7, PFN4, RBM15-AS1, EIF3J-DT, MPHOSPH9, CYB5R1, ZNF804A, ATP12A, DHX16, POLR2F, TMEM109-DT, ENSG00000227195, ASAH2B, ABCA17P, CMTM3, SHF, ENSG00000228144, GTF2F1,
PTPN21, AC040963.1, TADA2A, ACSL4, GIT2, MIR2113HG, NUDCD3, TAB3, MIR924HG, ENSG00000271938, SLCO4A1, ENSG00000256594, ZFX, FDX2, ZNF578, ENSG00000281348, ACOT7, YBX1, TRGV1, RBBP7, ENSG00000256632, ENSG00000255267, ARFGEF2, MLF2, CA8,
PTOV1, MFSD8, RHCE, TRAF3IP2-AS1, KDM4B, MSL2, PLPPR2, TENM3, ABCB8, DNAAF6, ENSG00000188223, EXOSC9, CDH2, PLK4, EBF3, TIPIN, NCOR2, PSAT1, USP54, KIF7, PPME1, LAS1L, TEX10, RARS2, BSCL2,
CHKA, TEX2, CHPF2, LCIIAR, DOLPP1, SMNDC1, MKRN2OS, NKAIN1, PECAM1, ZNF701, RPL23AP82, ENSG00000233183, MDGA2, TNRC6C, STX17, STXBP5-AS1, THRA, FCSK, ENSG00000279069, TMEM181, LINC02610, PPCS, LMNA, ZNF776, MIR223HG,
MAK, SEC63, CDC25A, JPH1, C16orf46, DNAJC17, ENSG00000259641, PSD4, RPLP0P10, LENG8-AS1, SALL3, MCPH1-DT, LRP2BP, LYPLAL1, RNA5SP60, ILF3, WDR5, AC119427.1, RANBP9, HTATIP2, ZNF850-DT, CHEK2, ELMOD1, EIF2S1, PES1,
WEE1, ENSG00000227946, ENSG00000272086, AF111167.1, RBBP8, FBXL12, AP2A1, DNAAF4-CCPG1, HM13, ARHGEF11, MAGI3, TIAL1, MMP16, DNAJC4, CPSF4, FRG1HP, GHR, SIAH2, ENSG00000271099, Z82244.2, MFAP2, PEX13, TAF5L, REM2, ENSG00000275646,
ENSG00000273084, SEPTIN7P13, LRRK2, AL034428.1, PPP6C, ENSG00000223935, F12, MYO1H, LRRFIP1, ENSG00000268133, SNHG19, CSPG5, POLR2E, BCL9, CHRNB1, RABL2B, ELL3, UBP1, MAP4K3-DT, ENSG00000245322, SLC16A10, ENSG00000236382, IGF2BP3, AL031717.1, PSMD10,
HMGN2, CLDND1-AS1, ENSG00000279641, CPED1, FAM193B, TCEAL3, BARHL1, CHERP, TRIP4, PRR14, RUFY2, RITA1, PTCD1, MAML2, AHNAK, SLFN5, MDFIC, ERN2, PSME4, TRBJ2-7, ZNF706, HDAC4-AS1, ZSWIM1, RBP1, ENSG00000259363,
AC009403.2, TMX3, KLRG1, SFMBT1, JRK, MIR4453HG, TTLL13, AC114488.3, MNT, PRKAR2A-AS1, MINK1, DTNA, GPR146, PEX11G, RMND5B, SSRP1, ERVE-5, SGK1, THRAP3, TRPV3, AC063976.1, DNPH1, MICU3, U47924.2, GIHCG,
MYCBP2-AS1, IGBP1, OTULIN-DT, ERGIC3, DOCK10, ANKRD19P, KCTD13, RPS20, LCP1, MIR7155, PRIM1, UBE2D1, SLC2A13, USP27X-DT, RPN1, RRM1, TMEM79, TMEM42, PLEKHA7, HP1BP3, ENSG00000260498, LMAN2L, MAD2L1BP, ENSG00000237879, RRP12,
GPHRB, NEK11, RNU5D-1, KIDINS220, SVIL-AS1, NUCB1, AC079305.1, GOT2, ENSG00000227671, TXNL4A, AC009108.3, AC108025.1, IRX4, HDAC8, LOC730098, FAM120A, DOCK7-DT, AC027031.2, SDHAF1, NPHP1, KLHL8, OSCAR, ENSG00000267581, RPL23, MTERF1,
ENSG00000233396, TMED2, ITPRIPL2, ENSG00000271119, FGF19, C2orf42, SNHG4, RPS16, ACP6, RBM42, ZNF232-AS1, RIBC2, ENSG00000283577, MAMSTR, CENPM, USP11, HEATR5B, DNAJC10, RAD54B, BEND3, ESAM, SRR, ITGA6, PRKCD, TUSC2,
NTNG1, RNF43, NIT2, TMEM259, SORD, SAMTOR, GRIN2A, ZCCHC2, KCNIP2-AS1, DPY19L4, FGF13, PRXL2C, ZNF81, MRPS18A, GGT7, NDUFS8, B3GNT8, ENSG00000280247, DNAJA1, ENSG00000271576, UBE3C, ZC3H18, NUDT11, TMEM150C, AAMP,
AC011815.2, GSK3A, CHRNA7, TRPC7, RILPL1, PAFAH2, NFATC2, SLC25A5-AS1, ZNF286A, LINC02863, SLC30A4, IL2RB, RCAN2-DT, ENSG00000270419, BAZ2A, NBEAL1, MIR7153, PHF20, DNAJB9, MYL6B, SRD5A1, IFITM5, LPCAT3, ARIH1, ANKMY1,
SKOR1, KCTD18, DR1, TSFM, AL138885.2, HPS5, RBMS3, CAND1, CLVS1, ST6GALNAC2, SPMIP5, KLHDC2, ENSG00000225979, FAM168A, GALNT14, KDM4A, ABCC10, RAB9B, ENSG00000215464, AL359764.1, CHML, OSTF1, RCE1, SNRPE, RAB6D,
PHC3, EIF3I, MT-RNR2, IKZF2, ENSG00000272438, ABCC5, PPEF1, APLF, PYGB, PRODH2, PAPOLG, VWA7, TTC21B, RHOF, AC018553.1, NUCLEOLIN, GNB1-DT, ENSG00000234355, AL031432.3, BRK1, NFKB2, STOX1, ENSG00000278982, GUCY2D, LRRC46,
NACC2, AC016831.1, LZTFL1, BAZ1A-AS1, AL592494.2, ENSG00000282728, TAGLN2, AC073314.1, DRG1, REXO5, GOLGA7B, AC139149.1, UBA1, GALNT4, ENSG00000254779, RBM15B, HOXA7, ENSG00000239969, CCND1, TMEM253, VAMP2, PRICKLE2-AS3, MAPK12, LINC02381, RANBP2,
ENSG00000225975, SLC12A5, DNAJA2, HACD1, SCNN1G, GIGYF2, REEP6, ISG20, NUS1, AC104564.2, IRS1, LDHA, FBXO33, AL132712.1, AL357033.3, VAT1, ENSG00000276949, ENSG00000139323, LRRC27, MSRB1, HARS1, CHRNA4, PLXND1, THSD4-AS1, SSTR2,
ABI2, AC097639.1, ENSG00000235280, SMKR1, NUDT22, MAGEF1, ABCC1, CNST, TRAPPC8, CD276, EFTUD2, NFKBIE, SLC30A5, LRRD1, AC022613.2, ENSG00000275613, ALKBH2, PRAME, TGFBR3, CDC5L, RNU6-480P, CARF, ZFC3H1, DAPK3, DDX5,
VASP, MAGI1, KRTAP5-AS1, ZNF557, PEX39, ENSG00000149557, AFMID, ZKSCAN2-DT, WDR76, MAP9, ENSG00000224321, OPHN1, AC114489.1, EPB41L3, CCK, ENSG00000169093, AC091271.1, ACTR8, YOD1, TEP1, DOCK2, U7, NDEL1, RNVU1-1, EFCAB6,
METTL2B, COX14, RN7SL555P, ENSG00000237945, FERMT3, ENSG00000273046, UROD, TMUB2, DMWD, STMND1, IST1, EIF2B2, MED30, RFXANK, FOXN3-AS1, BCAT2, OBSCN-AS1, ZNF780A, DDX52, PPP4R4, AC147651.3, MAP2, CEP164, EIF4G2, PARK7,
GTPBP8, ADGRL3, ARHGEF7, TTC23, NCAPG2, RAB5B, EIF1B, NEUROD4, FNDC10, SPATA41, RN7SL346P, AC007029.1, CCDC43, PINX1, POLE3, LETM1, KTI12, HHIP, ULBP1, SNORD58A, GDF11, SLC16A1, ENSG00000249494, AP000350.5, THSD1,
NUDT8, NFATC2IP, ENSG00000269476, C9orf85, AC074044.1, PDE2A-AS1, COPS4, SBF2, KDM6B, TRIP10, ELF4, SRPK1, ZNF665, ANKAR, POPDC3, PPAT, PSMB7, KRT18P55, TAF13, ENSG00000188185, AC020558.1, ENDOD1, ATP2A1, ERCC8, NAMPT,
SLC7A6, UBE2Q2P13, AP4E1, PDCL3, PRDM2, CRAT37, AC104985.1, ENSG00000223473, GON4L, PCGF3-AS1, LOC400622, AC007250.1, ENSG00000266441, IDH3B, ACTN3, CFAP184, CD2BP2, MED28, SECISBP2, CTSB, DHDH, GFM2, FARSB, NECAB2, ENSG00000243501,
CANT1, SSB, ACTR1B, SCN4B, SNORD59A, TP53BP1, LIN9, MAP3K11, NOC3L, ENSG00000240180, P4HB, DHX33, DPH6-DT, MAPK14, EOLA2, PNPLA3, SLC43A2, EPHA1, ZNF692-DT, ELAVL2, SLC33A2, RNF185, RNA5SP532, SRPK3, TBL2,
FOXL1, COL4A5, PHKB, CDK8, WASHC2C, BOLA2P2, ATP13A3, DCAF5, BAG3, ENSG00000231793, VASH2, FITM2, ALG1, ETFDH, ARHGAP26, GYS1, RNU5E-1, ENSG00000233639, DHX40, OGFRL1, ENSG00000266929, RNA5SP324, C1D, FLYWCH1, REV3L,
GMIP, CDH24, AC233992.3, TMSB4Y, ORAI3, ENSG00000245750, ATG12, ADCK1, ENSG00000261202, CFAP52, SMPDL3B, CD68, MSRB3, LRP12, NOP58, RBL1, LMF2, TUT4, ENSG00000240790, TRIM27, BIRC5, PRPSAP1, PRKN, ENSG00000259827, ANKRD40,
FTCD-AS1, ME3, H4C2, HACL2, ABCF3, HSPD1, TM4SF1-AS1, PIAS2, ACYP2, MAP3K12, CCDC106, XRRA1, SNAI3-AS1, ENSG00000228839, AADAT, SNRPA1-DT, Z94721.1, RPUSD3, NAXD, KIN, THOC6, ZNF326, ASPSCR1, ENSG00000226212, NPM1,
CISD3, PEBP4, RIIAD1, TAS1R1, ZBTB45, PEX10, NBN, SHLD2, TRMT9B, PRRG2, TXNDC12, ANKRD28, LOC102723305, MATK, AHSA2P, ZNF280D, PSMA1, ADAT3, ENSG00000266036, GRIPAP1, PCBP1, AL035701.1, DCXR, IRAK1, SLC25A10,
FLVCR1-DT, IER3, PCBP1-AS1, LINC02872, ZNF566-AS1, MCM9, SLC16A14, RAPGEF4, PCDH7, PRDM11, SNHG17, SSU72-AS1, FBLN2, CHRNA3, GPR3, ZNF644, IVNS1ABP, PORCN, CSPP1, RASGEF1B, PSMB5, SMG1P3, CPTP, ANXA2, SYNGR4,
STAG2, MICOS10, RMP64, ENSG00000261606, BRF1, ZNF271P, NR2C2AP, RPS4X, CDKN2B-AS1, ENSG00000247570, AC011374.1, GRM6, CA5BP1, SYTL4, AC079447.1, ENSG00000234690, DENND6A, ENSG00000258999, MSRA, ENSG00000203497, KCTD14, IFT70A, TIMM50, PDS5B, HSPA5,
DHCR24, TBC1D25, LYPD4, ZNF652-AS1, MGP, NPY5R, GDF5, FBXL14, RPGRIP1L, PTPN4, BAHCC1, DNAJC2, PIAS1, CCNF, GNRHR2, CFL1P1, ZMIZ1-AS1, NFE2, SLC2A1-DT, MED8, MGRN1, AC068790.6, STOML1, HINT1, ERRFI1,
TRIP12, OTULIN, IKBIP, DNAI1, TACC1, TIMM13, MAZ, OSBPL11, ENSG00000268643, ATG3, LARGE2, ATP8B3, TTC12, ENSG00000272135, TUBG2, DRC4, ARMC2, TFE3, ALDH18A1, LIX1L-AS1, PCED1A, PRNP, CRNKL1, KTN1, ZNF71,
CENPS-CORT, HSBP1L1, ITSN1, GAS5, AC104985.2, AC114956.3, CHRAC1, ZFP41, AC110285.6, TEX9, ENSG00000233483, AC007497.1, USP1, AC068831.6, MIR5194, LOXL2-AS1, NUBP2, CDC42BPB, GPSM2, UBTD1, ENSG00000231991, ESCO1, TTC32, ENSG00000230641, MIR378A,
ERCC4, MRPL11, BX323046.1, ALDH1B1, MAFG, GUSBP11, ENSG00000259251, PPDPF, PIK3CB, VIRMA-DT, KLHDC3, CCM2, FBXO15, ENSG00000250344, ENSG00000266202, PPP4R3B, ENSG00000229626, CGGBP1, TMEM205, ZNF652, ENSG00000256206, SRRM5, ADPRM, CDC40, PCBD1,
MLC1, LINC00957, KLF3, ROBO2, FURIN, MAP3K6, AC114803.1, RAB36, SHMT1, APBB2, ENSG00000283299, IGF2R, SNORA78, RNF150, PIDD1, ZNF470, MRPS6, RHNO1, TRIM65, USP39, WARS2, MALSU1, ZBTB11, PDK1, SLC2A9,
PREB, ZDHHC21, CEP290, CLIC4, SKIC3, ANAPC11, H2AC10P, LIG3, GRB10, SLC35F5, MRPL57, MARCHF2, STX16, RNF2, HMGXB3, AC090023.2, RACK1, ZNF428, MACO1, ENSG00000229970, BMPR1B, STK17B, VAT1L, PPM1A, ENSG00000283233

Factor: AFF1 (ALF transcription elongation factor 1)
